Set: MP:0002968 increased circulating alkaline phosphatase level
Species: Mus musculus
Database: Enrichr library MGI Mammalian Phenotype 2017
Set type: genes associated with a phenotype

Genes (150):
- Abca6 (ATP-binding cassette, sub-family A member 6)
- Abcb11 (ATP-binding cassette, sub-family B member 11)
- Abcb4 (ATP-binding cassette, sub-family B member 4)
- Acox1 (acyl-Coenzyme A oxidase 1, palmitoyl)
- Adcy6 (adenylate cyclase 6)
- Adora2b (adenosine A2b receptor)
- Afap1l2 (actin filament associated protein 1-like 2)
- Agl (amylo-1,6-glucosidase, 4-alpha-glucanotransferase)
- Akap9 (A kinase anchor protein 9)
- Aldob (aldolase B, fructose-bisphosphate)
- Alk (anaplastic lymphoma kinase)
- Amacr (alpha-methylacyl-CoA racemase)
- Ank (progressive ankylosis)
- Ap2a2 (adaptor-related protein complex 2, alpha 2 subunit)
- Ap3s2 (adaptor-related protein complex 3, sigma 2 subunit)
- Ap4e1 (adaptor-related protein complex AP-4, epsilon 1)
- Apoc4 (apolipoprotein C-IV)
- Aqp1 (aquaporin 1)
- Aqp3 (aquaporin 3)
- Arhgef4 (Rho guanine nucleotide exchange factor 4)
- Arrb2 (arrestin, beta 2)
- Asgr1 (asialoglycoprotein receptor 1)
- Asxl1 (ASXL transcriptional regulator 1)
- Atp6v1h (ATPase, H+ transporting, lysosomal V1 subunit H)
- B4galnt2 (beta-1,4-N-acetyl-galactosaminyl transferase 2)
- Bex1 (brain expressed X-linked 1)
- Bpnt1 (3'(2'), 5'-bisphosphate nucleotidase 1)
- Btbd9 (BTB domain containing 9)
- C1ORF112
- Casq1 (calsequestrin 1)
- Cdca8 (cell division cycle associated 8)
- Chn1 (chimerin 1)
- Clcn7 (chloride channel, voltage-sensitive 7)
- Clec10a (C-type lectin domain family 10, member A)
- Clpp (caseinolytic mitochondrial matrix peptidase proteolytic subunit)
- Cnn1 (calponin 1)
- Col9a2 (collagen, type IX, alpha 2)
- Creb3l1 (cAMP responsive element binding protein 3-like 1)
- Crh (corticotropin releasing hormone)
- Ctdsp1 (CTD small phosphatase 1)
- Cth (cystathionine gamma lyase)
- Cyb5d1 (cytochrome b5 domain containing 1)
- Cyp17a1 (cytochrome P450, family 17, subfamily a, polypeptide 1)
- Cyp27b1 (cytochrome P450, family 27, subfamily b, polypeptide 1)
- Daam2 (dishevelled associated activator of morphogenesis 2)
- Dclk1 (doublecortin-like kinase 1)
- Degs1 (delta 4-desaturase, sphingolipid 1)
- Dnajc17 (DnaJ heat shock protein family (Hsp40) member C17)
- Dpp9 (dipeptidylpeptidase 9)
- Dynll1 (dynein light chain LC8-type 1)
- Eif4g2 (eukaryotic translation initiation factor 4, gamma 2)
- Elk4 (ETS transcription factor ELK4)
- Elmod1 (ELMO/CED-12 domain containing 1)
- Elovl6 (ELOVL fatty acid elongase 6)
- Entpd5 (ectonucleoside triphosphate diphosphohydrolase 5)
- Ewsr1 (Ewing sarcoma breakpoint region 1)
- Fam20c (FAM20C, golgi associated secretory pathway kinase)
- Fech (ferrochelatase)
- Fgf23 (fibroblast growth factor 23)
- Fhl1 (four and a half LIM domains 1)
- Galk2 (galactokinase 2)
- Gas6 (growth arrest specific 6)
- Glmp (glycosylated lysosomal membrane protein)
- Gmds (GDP-mannose 4, 6-dehydratase)
- Gpld1 (glycosylphosphatidylinositol specific phospholipase D1)
- Gprc5c (G protein-coupled receptor, family C, group 5, member C)
- Hdac10 (histone deacetylase 10)
- Hdgfl2 (HDGF like 2)
- Hook3 (hook microtubule tethering protein 3)
- Hpn (hepsin)
- Hpse2 (heparanase 2)
- Hsd17b1 (hydroxysteroid (17-beta) dehydrogenase 1)
- Ift88 (intraflagellar transport 88)
- Jak1 (Janus kinase 1)
- Kiss1r (KISS1 receptor)
- Lepr (leptin receptor)
- Leprotl1 (leptin receptor overlapping transcript-like 1)
- Lmna (lamin A)
- Lta (lymphotoxin A)
- Lztr1 (leucine-zipper-like transcriptional regulator, 1)
- Bap1 (Brca1 associated protein 1)
- Miga1 (mitoguardin 1)
- Mindy1 (MINDY lysine 48 deubiquitinase 1)
- Mir122 (microRNA 122)
- Mta3 (metastasis associated 3)
- Mtmr3 (myotubularin related protein 3)
- Mtss1 (MTSS I-BAR domain containing 1)
- Mysm1 (myb-like, SWIRM and MPN domains 1)
- Naga (N-acetyl galactosaminidase, alpha)
- Ncald (neurocalcin delta)
- Ncoa1 (nuclear receptor coactivator 1)
- Ndrg4 (N-myc downstream regulated gene 4)
- Nfkb1 (nuclear factor of kappa light polypeptide gene enhancer in B cells 1, p105)
- Ngfr (nerve growth factor receptor (TNFR superfamily, member 16))
- Npr3 (natriuretic peptide receptor 3)
- Nrxn1 (neurexin I)
- Nt5e (5' nucleotidase, ecto)
- Ocstamp (osteoclast stimulatory transmembrane protein)
- Ostm1 (osteopetrosis associated transmembrane protein 1)
- Per2 (period circadian clock 2)
- Phex (phosphate regulating endopeptidase homolog, X-linked)
- Pik3c2a (phosphatidylinositol-4-phosphate 3-kinase catalytic subunit type 2 alpha)
- Pitx3 (paired-like homeodomain transcription factor 3)
- Pls3 (plastin 3 (T-isoform))
- Postn (periostin, osteoblast specific factor)
- Ppargc1a (peroxisome proliferative activated receptor, gamma, coactivator 1 alpha)
- Prkcz (protein kinase C, zeta)
- Rab35 (RAB35, member RAS oncogene family)
- Rab3ip (RAB3A interacting protein)
- Rab5c (RAB5C, member RAS oncogene family)
- Rbmx (RNA binding motif protein, X chromosome)
- Rdx (radixin)
- Retreg3 (reticulophagy regulator family member 3)
- Rrad (Ras-related associated with diabetes)
- Rxfp2 (relaxin/insulin-like family peptide receptor 2)
- Sema4d (sema domain, immunoglobulin domain (Ig), transmembrane domain (TM) and short cytoplasmic domain, (semaphorin) 4D)
- Sgms1 (sphingomyelin synthase 1)
- Sh3pxd2a (SH3 and PX domains 2A)
- Sik3 (SIK family kinase 3)
- Slc12a1 (solute carrier family 12, member 1)
- Slc16a2 (solute carrier family 16 (monocarboxylic acid transporters), member 2)
- Slc20a2 (solute carrier family 20, member 2)
- Slc24a4 (solute carrier family 24 (sodium/potassium/calcium exchanger), member 4)
- Slc25a4 (solute carrier family 25 (mitochondrial carrier, adenine nucleotide translocator), member 4)
- Slc34a1 (solute carrier family 34 (sodium phosphate), member 1)
- Slc9a4 (solute carrier family 9 (sodium/hydrogen exchanger), member 4)
- Smarcal1 (SNF2 related chromatin remodeling ATPase like 1)
- Snx15 (sorting nexin 15)
- Sod2 (superoxide dismutase 2, mitochondrial)
- Xdh (xanthine dehydrogenase)
- Tcf7 (transcription factor 7, T cell specific)
- Thra (thyroid hormone receptor alpha)
- Tmem127 (transmembrane protein 127)
- Tmem218 (transmembrane protein 218)
- Tmod1 (tropomodulin 1)
- Tnfaip1 (tumor necrosis factor, alpha-induced protein 1 (endothelial))
- Tppp (tubulin polymerization promoting protein)
- Tram2 (translocating chain-associating membrane protein 2)
- Ttc28 (tetratricopeptide repeat domain 28)
- Uaca (uveal autoantigen with coiled-coil domains and ankyrin repeats)
- Ube3c (ubiquitin protein ligase E3C)
- Uchl1 (ubiquitin carboxy-terminal hydrolase L1)
- Umod (uromodulin)
- Usp12 (ubiquitin specific peptidase 12)
- Wars1 (tryptophanyl-tRNA synthetase1)
- Wdr37 (WD repeat domain 37)
- Wdr47 (WD repeat domain 47)
- Yars1 (tyrosyl-tRNA synthetase 1)
- Ydjc (YdjC homolog (bacterial))
- Zbtb20 (zinc finger and BTB domain containing 20)
